# SNHG1

Organism: Homo sapiens
Source: miEAA, NPInter precursor

microRNAs (22):
- hsa-mir-107
- hsa-mir-122
- hsa-mir-1303
- hsa-mir-137
- hsa-mir-148a
- hsa-mir-148b
- hsa-mir-150
- hsa-mir-181c
- hsa-mir-181d
- hsa-mir-194-2
- hsa-mir-196a-2
- hsa-mir-216b
- hsa-mir-222
- hsa-mir-24-1
- hsa-mir-32
- hsa-mir-320a
- hsa-mir-411
- hsa-mir-421
- hsa-mir-448
- hsa-mir-6807
- hsa-mir-6838
- hsa-mir-98
